# positive regulation of potassium ion import across plasma membrane (GO:1903288)

Organism: Mus musculus
Source: miEAA, GO Annotations indirect mature

microRNAs (18):
- mmu-miR-7b-5p
- mmu-miR-297a-5p
- mmu-miR-19b-3p
- mmu-miR-34b-5p
- mmu-miR-3065-5p
- mmu-miR-17-5p
- mmu-miR-136-5p
- mmu-let-7b-5p
- mmu-miR-875-3p
- mmu-miR-541-5p
- mmu-miR-26a-5p
- mmu-miR-301b-3p
- mmu-miR-149-5p
- mmu-miR-190a-5p
- mmu-miR-9-5p
- mmu-miR-425-5p
- mmu-miR-362-5p
- mmu-miR-324-3p
